MZ in primary somatosensory cortex
Homo sapiens, Harmonizome dataset Allen Brain Atlas Prenatal Human Brain Tissue Gene Expression Profiles

Set type: tissue
Association: gene-tissue associations by differential expression of gene across tissues
Measurement: gene expression by microarray

High expression (732):
ZNF761 LOC100131479 ZNF813 ZNF208 ZNF676 ZNF736 ZNF56P ZNF728 ZNF429 ZNF141 EEF2 ZNF737 ZNF595 ZNF714 ZNF223 ZNF99 ZNF43 ZNF66 TRIM28 ZNF962P RASSF2 ZNF708 LINC00294 ZNF826P DTX4
ZNF730 SACK1H CUX1 ZNF880 ZNF117 FOXN1 IPO5 PABPC4 ZNF92 ZNF681 ZNF85 ZNF726 LOC730110 SERPINA6 ZNF479 LINC02907 EIF3LP3 ZNF600 WDR44 IRS1 ZBTB48 ZNF738 OGT ZNF680 PKN1
CBFA2T3 ZNF626 HSPG2 KRT74 MBD3 LOC100130856 OTUD6A AHCY EBF4 SBF1 OBSCN YDJC ZNF675 EIF4BP3 ZNF733P BICD2 C1QTNF4 ZNF91 ACACA HDAC5 TMEM120B SMAD7 MCF2L DNAH17 TPGS1
RAPGEF1 LINC00475 ZNF492 CNBD1 EIF4B RAMP2 CLEC12A MAZ RNPC3 LOC441666 ZNF550 EEF1A2 MLLT6 PLA2G4F CPA4 NOA1 BSN B4GALNT4 ZNF468 PEX6 EIF3L RAB39A HSDL2-AS1 EIF4EBP2 CUX2
NPIPA3 IGBP1 LY9 CCDC85C OR2T34 IQCN SLC30A1 ZNF254 RALGAPB SEMA6B RBBP4P1 QARS TBC1D16 SHANK1 CSDE1 STRBP FBRSL1 ESRRA ZNF431 TENT4A RGS5 NOP53 FAAP100 SH2B1 NEUROG3
CPLX2 CAPN15 TIMM9 PPP1R12C ZNF493 ZNF138 TDRD7 BAG6 BCORL1 PCDHB19P RSKR SHISA5 CACNA1H APCS MPRIP RLN3 LAMB2P1 CROCCP3 MYOG DOLPP1 DCAKD PTEN ZNF525 FABP7 SYNE1
ZNF678 XIRP2 TCP1P3 ZXDC LRTM3 CIMIP7 NPIPA5 JADE3 TRAF7 BCL6 NNT WTIP LINC00622 KREMEN1 ZNF160 LRP3 DUSP8 UBE3A TBXA2R MIB2 CHMP3 MCM3AP ERCC8 LINC01126 FBXO41
BICDL1 KYNU LINC02210 ZNF665 FAM157A NUMBL USP46 POLR1E WFDC21P TRAPPC14 ZFTA SET SKI STK24 FBRS ANKRD13B SCRIB RB1CC1 KMO GPR75 NPIPB5 ZNF430 IRF8 FAM167B DAZ1
APCDD1L FLJ45079 MAP3K10 SLC35E2B PML URB1 TET3 TTBK1 PCDHGA5 ROCK1 CAMSAP3 ZNF695 MEX3D ITPR1 PDCD4 NPIPB8 PTPN2 PRPS2 MGC16142 C1orf21 NHSL3 LMX1B MTSS2 DROSHA TNK2
ZBED10P IGLON5 CNOT6 KCTD19 RABL6 ARHGAP33 IL18RAP DNAH2 TUFM HTR3D ADGRL4 EEF1A1P32 FITM1 TAF1D NPAS1 TTLL3 LDLRAD4 SNAI3-AS1 SHISA2 PACS2 PPP6R1 CAPZA2 OR4A15 CIDEB CLVS1
VAMP2 POM121L1P NACA PPA1 TDRD6 DDX21 BMP8B WFDC8 IL5 TMEM86B AICDA NSA2 DCAF10 ANKH NACA4P PDPK1 EIF2S3 POLR2A DACT1 ARHGEF35 OBSCN-AS1 RAX RPUSD4 HSPC081 TEK
C15orf62 LOC407835 LOC100287869 CILP ETS1 LRRC41 DCX NTAQ1 FHIP1A TPRN LOC440311 SSBP4 SPTBN2 SS18 CCDC112 GPIHBP1 OR4A16 MAN2B1 RPL3 OR52E2 HRH4 GP1BB SAMD1 ME2 LRRFIP1
CHMP4C PLXNA4 CD93 HIP1R RAB43 MEFV ZCCHC14 NFKBID NPIPB4 RPL6 DUSP8P1 PABPC1P2 ASPNAT TRIM16L MAP2K2 YWHAE SH3RF3 RP1L1 NUDT3 PSME4 PALM LEF1-AS1 CDK16 PPP1R15B PTF1A
ICOSLG AKT1 NPIPB15 EIF1B ADAD2 HPS4 TMEM183A SVEP1 OR8H3 PDXDC1 GIP ZNF124 EPRS1 MARF1 PSMG3-AS1 KIF26A DVL1 CCDC9B TULP4 PNN NSMF ZDHHC2 RBM15B AIM2 ZNF853
LOC440461 SHANK3 GATAD2A MSL1 TP73 ZNF750 ANAPC1P1 HMHB1 POU6F1 LOC100131510 PCNT ANKRD40CL LOC100129034 KDR ZNF711 SLC14A1 ERICH4 UNC45B EIF3H ZNF765 COL28A1 MUC3A EEF1G SRF MAGEB1
SEMA7A LOC100128288 TNF KATNB1 GCNA PTPN9 FILIP1L HNRNPA1P12 C10orf62 NTN5 LOC346329 EIF3E ABHD17B LINC01144 LOC728024 SETSIP KISS1 LOC645937 ZNF273 LETR1 PABPC3 MAP3K6 TBX5 NANOGP1 OR11H12
SH2B2 LCE6A CCDC71L REPIN1 RERGL SLC39A10 ELP1 BGN DENND4B MMRN2 ALMS1 CRAMP1 ADAM2 OR10R2 OR51I2 HNRNPA1P35 USP34 SPPL2C IRAK2 MAMDC4 YEATS2 HCG18 HEATR3 GSR BCR
IL1R1 HTR1F GAB4 HNF1A-AS1 PLEKHM2 NBAS SARM1 LOC646938 PHACTR3 GHDC ZNF142 PRKCSH OPHN1 SFTPA1 ACTN3 AKT3 BORCS8-MEF2B DLGAP1 CMPK1 R3HDM2 MTCL1 FOXE3 CDV3 PDZD4 PPP1R3F
IGFL3 IPO4 MTA1 PPP6C RPL23AP7 GATD1 MB21D2 NOL6 FBXL19 IARS2 HDAC9 ILF3 GPR3 NLRP4 VCY ITGA5 SH3YL1 KCNA3 TTC3 P2RX3 ST13 ACTN2 IL36R MASP2 GFM1
OR2T6 TATDN1 GFRAL MICALL1 DYM LRRC24 ELL2 GDI2 XRCC1 TSTD2 PRAMEF12 ZNF578 LXN THBD MGAT5 STK40 SNORD81 TAS2R19 TAS2R50 SPATA31F3 HNRNPA1 ARMC6 IL1RAP CALHM5 ZMIZ2
RNMT HGC6.3 GJA4 ZNF812P GAPT MDGA1 WIZ C1orf115 ADGRE3 COXFA4L2 DRC4 PLCXD2 TAF1 DLGAP2 L3MBTL3 OR4D9 FAM170A TET2 LGALS13 GNA11 SOS2 CAB39 SOBP HMGCS2 ZNF414
COG3 ZNF503-AS1 PRRC2B DDX46 CCNB1IP1 IL17D P2RY4 MINK1 ZNF705D MAPK6 CCT6A H1-7 HNRNPA1P60 DUX4L15 MUC6 BLMH MBD3L3 TNXB WDR13 SOWAHC SLC25A6 PHLDB1 FAM25A IL17RD RPL36A
HOXC6 PADI4 PPP1R16B DCANP1 PRG3 CAPN14 CNNM1 ZNF787 ANKRD50 RSU1 OMD SEC14L5 TSKS CAMLG RHPN1 CDK5R2 VASH1 CNOT4 ZC4H2 ADCY7 LINC02693 LOC100289230 LOC113230 SGSM2 HCG27
EVC GZMM GPR150 LINC00997 CBLL1 DEDD DCAF12L2 ATP5F1A OR10P1 ANKRD24 CASP2 UBXN7 IL18BP CXCL14 NPM1P39 VHRT CACNB3 SCGB1D1 FCF1 CCNG1 LOC100130264 SEH1L PASK DOK5 LOC389607
MICAL1 USF2 PROP1 AFAP1L1 PHKB LOC100129455 TAF10 RSL1D1 EMCN HIGD2B HTR3A HNRNPA1P33 GOLGA2P10 DLX3 SERPINA3 CELSR3 KCNH2 TIMM50 ZNF157 ZNF655 PC BCAM ARHGAP4 CRIPTO3 ELANE
ZDHHC8 DLGAP3 PLA2G15 DNASE1L3 SLC67A1-AS HCN2 LINC02897 ZNF630 ART5 ATAD3C ART4 CPSF6 CHAT UPK2 UNC13D CD79A SYNM CBX3 TTC28 ZNF496 CHFR CCT6A2P THSD7B NOTUM SCRT2
FRG2C MTND4P12 RBL2 PLA2G2A SLC39A2 MAST1 HDX CBLL2 MUS81 LMOD1 PPP1R16A NHSL1 NCOA4 ZEB2 SLED1 B3GNT6 HAMP LTBR OR1D2 SIGLEC6 TMEM119 LYNX1 PARD6G KIAA1586 GNPAT
CIC SREBF2 TPP2 PRB4 ALX4 MCUR1 UBE2J1 RPL10 OR5L2 MSRA ZNF283 PFAS ADRA2C DGKZ SEPTIN5 HTR3C MLXIP CIZ1 OR2T12 C8orf74 PLXNB3 GRHL1 OR10J5 ERN2 OR51E1
ZBTB18 UBAC1 LOC100132644 ABHD17C SF3B3 STAG3L1 RDH16 PSORS1C2 NKX2-3 NDOR1 MGAT5B LOC256374 ARHGEF18 PAK5 RAB29 NUDT16 LOC100128361 AQP4-AS1 RNASE7 LINC01102 HYAL1 GAB2 FAM3D TRIM44 CSN1S1
ZNF705A ZNF638 RUNX3 CAPN8 STRC LOC648987 QRFP

Low expression (459):
MANF, SEMA4F, UBL5, PTPRA, CFAP298, TOR3A, ZNF576, SLC2A8, MRPL17, TAF12, ZNF582, NIPAL3, UQCC3, VKORC1L1, PRMT9, LOC100289361, ACAA1, CDS2, APMAP, CASP9, MRPL14, CRELD1, CHCHD1, CDC50A, HACD3,
ISCA2, TM9SF4, DAD1, BEX3, SOD1, MYDGF, PNPLA4, NDUFC2, TMX2, BBS4, ARL6IP1, SRP14, CNTNAP3, ZNF613, TBL1Y, SLX4IP, PHOSPHO2, PIGT, CTSL3P, THBS4, CPLANE2, ARL8B, ADAM22, RTCB, SELENOF,
YIPF1, LSP1, ALDH4A1, MRPS12, TMEM147, CALCOCO2, COA3, GOLT1A, MALSU1, MOV10, GLIPR1L2, IFITM10, ZBTB46, PPT1, WBP11, KRT10-AS1, PCYOX1L, CTSL, EXTL2, CCDC137, TIMM8B, LACTB2, GLG1, MEST, CRELD2,
CPEB1, TMED9, RPS19BP1, CIART, ALG11, PDHB, SLC39A9, NIT2, POLR2L, PSMB1, VPS25, FOXA1, FBXO3, METTL1, LOC645166, NDUFAF1, MESD, L3MBTL1, ARMC9, TM2D1, TMEM107, ATG4A, SLC49A4, MRPL55, BRAT1,
NDUFB2, TMEM208, ACSM5, RASD1, SLC39A11, TMEM128, CNPY2, TMEM184C, USP51, MRPL27, PLA2G7, FAM162A, TSFM, COG8, PGAM4, MRNIP, RHBG, QTRT2, HTR1D, PFDN6, DDIT3, PGM3, NOP10, TRAPPC9, ISOC2,
ZNF658, AZIN2, VANGL1, PIGH, TMEM116, SRPK3, DMBX1, IFT27, GLT8D1, TPCN1, UQCR10, HMBS, EMC3, LOC100131315, TMEM205, CYB561D2, LIG1, LINC00260, MYL6, RPP38-DT, FAM86C1P, LMTK2, ZNF790, ASB2, BEX2,
CFC1, SELENOI, EMC4, CTSB, MEIOB, TMEM11, FOXN3-AS1, UBE3D, CD99L2, PRICKLE1, ROPN1L, TMED10, NEBL-AS1, C9orf57, UNC5B-AS1, FXN, FUT5, TSPAN19, B9D1, GHITM, EPHX2, KCNQ4, CCDC71, DCUN1D2, MLIP,
AP5S1, TPI1, RDM1, IQCC, PYCR1, MRPS28, CLPB, TMEM170A, CTSLP6, PLIN5, CTNS, ZDHHC24, COL6A5, ERGIC1, SLC16A6, SLC25A19, ZNF691, ZBTB3, FAM86B3P, SFRP5, TRHDE, CCNYL1, SWI5, ZNF833P, GPN2,
HSPA1A, ACE2, LINC00896, TRIM45, ALKBH6, SLC61A1, FKBP9P1, FBXO36, IGSF22, RAB5IF, SLC44A2, NKX6-2, GBA1, ACBD5, SLC12A8, WEE2-AS1, RRP8, GINM1, PARS2, KLHDC9, KNCN, SLC67A2, SELENOH, DNAJC8, VAX2,
ZC2HC1C, NDUFA2, OAZ1, FKBP2, LOC100132240, NT5DC1, KIAA0319L, NAP1L4, LRPAP1, LOC554174, RUNDC1, SLC16A6P1, EMC6, ALPI, RRP36, EMC7, CC2D1B, CD81, STX17-AS1, ATF7IP2, CALR, CCDC25, RNF13, TBC1D19, POPDC2,
PGAM1, POP4, DZIP1L, TCP10L3, FDX2, UBE2A, TMEM196, SLC25A28, RPAP3, SARDH, B9D2, ANKRD20A13P, CCDC183, COPS8, MYOT, DDI2, DMKN, EID1, CROT, VSIG2, KNOP1, HSP90AA1, FNTB, COQ6, ZNF18,
LRRIQ1, ZDHHC4, RNF181, TTC8, SCIN, MED12L, TMEM215, PSTK, NDUFB3, HDHD3, COPS9, ARPC5L, POLE3, SLC43A2, U2AF1L4, GCKR, FHL5, VPS36, SMOC2, TMEM43, ZFYVE21, RTP2, MRPS7, LGALS16, LAMTOR2,
ATP2B4, ECHS1, ZSCAN20, TNK1, COMP, MSR1, CFHR4, REXO2, ABCF3, SMURF1, DNAAF19, RASAL1, RAD51B, LOC391722, MYO7B, ABCF1, ATP6V1F, NDUFA9, INGX, ORMDL2, SYTL1, ZNF438, AURKAIP1, NCSTN, H1-6,
N4BP2L1, SDF2, SLC5A7, BICDL2, RTTN, EXT2, REEP5, ADAMTS16, MPPE1, PPP1R3B, PDE6H, IQCK, TAS2R41, PDIA4, OR13C8, BAG4, URGCP, DCBLD1, GP9, SKAP2, TAF6L, NDUFA13, ZIM2, SRA1, CYP2A13,
ZNF593, ERMP1, LPCAT4, NOP16, MARCHF1, MAGED1, SIRPG, ADAMTS19, POU2F2, ARHGAP19, NTPCR, FNDC9, MOV10L1, ARHGAP5-AS1, ACTL8, CARINH, SIL1, APP, CIMIP6, CAPRIN2, KRT18P55, MTRFR, NDUFV3, ATPAF2, ADPGK,
TMUB2, LOC145837, TRAM2, NDUFS1, SLC12A3, FGF16, MANBAL, ROPN1B, NIF3L1, DNPEP, TBL1X, PCDHGA12, RSRP1, C16orf95, DPAGT1, LY75, MST1L, POFUT2, DDX28, TMEM59, TCEA2, AADAC, PIGK, GDF3, GEMIN8P4,
COL7A1, ROMO1, CEACAM4, UBAP1L, ATR, NDUFB8, THEM4, STRIP2, SPTSSB, SMIM43, PSMA6, SEL1L2, PTGFRN, HLA-DPB2, MKKS, TRAPPC4, SYAP1, PTRH2, HHIP, GSX2, NRP1, TANGO6, TPI1P2, DIPK1B, LTK,
ZNF483, NDUFA6, MAN2B2, SLC22A5, ASB6, PSENEN, MPDU1, PAGE5, RANGRF, FBXL9P, MEA1, PRDX6, ACOT2, MRPL58, CLPTM1L, LOC100130100, NTSR2, COX8A, PEX11G, DNPH1, SULF1, DYNLL1, CBR1, CHURC1, PEX11B,
HSP90B1, IGFBP5, NDUFA8, TMEM42, CDH20, KRTCAP2, SERF1A, EMC8, TMED10P1
